microRNA set: GO0010469 regulation of receptor activity
Species: Mus musculus
Database: miEAA, miRWalk GO mature

microRNAs (8):
mmu-miR-301b-3p mmu-miR-362-5p mmu-miR-340-5p mmu-miR-34b-5p mmu-miR-149-5p mmu-miR-7b-5p mmu-miR-758-3p mmu-miR-324-3p
